Organism: Homo sapiens
Source: PTMsigDB
Category: kinase substrate sites from in vitro kinase-to-phosphosite screens

Substrates and sites (129):
- ACLY (ATP citrate lyase): S656
- ACP1 (acid phosphatase 1): Y132; Y143
- ACTN1 (actinin alpha 1): Y4; Y12
- ACTR3 (actin related protein 3): Y16
- ADA (adenosine deaminase): Y249
- ADD3 (adducin 3): Y389
- ADSS2 (adenylosuccinate synthase 2): Y239
- ANP32A (acidic nuclear phosphoprotein 32 family member A): Y148
- ANXA2 (annexin A2): S22; S234; Y30; Y109
- ANXA5 (annexin A5): S135
- ASS1 (argininosuccinate synthase 1): S134; Y133
- ATIC (5-aminoimidazole-4-carboxamide ribonucleotide formyltransferase/IMP cyclohydrolase): Y289; Y292
- BLMH (bleomycin hydrolase): Y284; Y288
- CALU (calumenin): Y275
- CAND1 (cullin associated and neddylation dissociated 1): Y6
- CAPNS1 (calpain small subunit 1): S88
- CCT3 (chaperonin containing TCP1 subunit 3): S206
- CCT4 (chaperonin containing TCP1 subunit 4): Y449
- CCT5 (chaperonin containing TCP1 subunit 5): Y274
- CEBPB (CCAAT enhancer binding protein beta): S118
- CLINT1 (clathrin interactor 1): Y159
- CMPK1 (cytidine/uridine monophosphate kinase 1): S180
- CNOT12 (CCR4-NOT transcription complex subunit 12): S899; Y897
- COPA (coat protein complex I subunit alpha): Y249
- CSE1L (chromosome segregation 1 like): S366
- CTH (cystathionine gamma-lyase): Y60
- CTPS1 (CTP synthase 1): Y94; Y96
- DBN1 (drebrin 1): Y163
- DDX39A (DExD-box helicase 39A): Y13
- DNAJA2 (DnaJ heat shock protein family (Hsp40) member A2): Y54
- EIF2S1 (eukaryotic translation initiation factor 2 subunit alpha): Y150
- EIF3C (eukaryotic translation initiation factor 3 subunit C): Y884
- EIF4A1 (eukaryotic translation initiation factor 4A1): S394
- ENO1 (enolase 1): S272; S419
- EPHB3 (EPH receptor B3): Y608; Y614
- EPHB4 (EPH receptor B4): Y590; Y596
- EPRS1 (glutamyl-prolyl-tRNA synthetase 1): S825
- FASN (fatty acid synthase): S286; Y2454
- FH (fumarate hydratase): Y448
- FHL1 (four and a half LIM domains 1): Y117
- FLNA (filamin A): Y1308; Y2371
- FLNB (filamin B): Y1407; Y2322
- GAPDH (glyceraldehyde-3-phosphate dehydrogenase): S148
- GSR (glutathione-disulfide reductase): Y289
- GYG1 (glycogenin 1): Y315
- H2BC13 (H2B clustered histone 13): Y38
- H2BC21 (H2B clustered histone 21): Y38
- HNRNPDL (heterogeneous nuclear ribonucleoprotein D like): S8
- HNRNPM (heterogeneous nuclear ribonucleoprotein M): Y64
- HSP90B1 (heat shock protein 90 beta family member 1): Y677
- HSPA8 (heat shock protein family A (Hsp70) member 8): S362
- HSPB1 (heat shock protein family B (small) member 1): Y23
- HSPD1 (heat shock protein family D (Hsp60) member 1): S225
- INPPL1 (inositol polyphosphate phosphatase like 1): Y1135
- LDHA (lactate dehydrogenase A): Y10
- LTV1 (LTV1 ribosome biogenesis factor): Y301
- MAPK1IP1L (mitogen-activated protein kinase 1 interacting protein 1 like): S2
- MATR3 (matrin 3): Y250
- MCM5 (minichromosome maintenance complex component 5): Y248
- NAMPT (nicotinamide phosphoribosyltransferase): S472; S35
- NAXE (NAD(P)HX epimerase): Y152
- NMD3 (NMD3 ribosome export adaptor): S462
- NUCKS1 (nuclear casein kinase and cyclin dependent kinase substrate 1): S144
- NUCLEOLIN (nucleolin multifunctional protein): S356; Y462
- NUP62 (nucleoporin 62): Y422
- O15320-8: S368
- OSBP (oxysterol binding protein): Y767
- OTUB1 (OTU deubiquitinase, ubiquitin aldehyde binding 1): S16
- OXCT1 (3-oxoacid CoA-transferase 1): Y43
- P0DMV8-2: Y556
- PA2G4 (proliferation-associated 2G4): S2
- PABPC4 (poly(A) binding protein cytoplasmic 4): Y382
- PGAM1 (phosphoglycerate mutase 1): S118; S134; S137
- PGK1 (phosphoglycerate kinase 1): Y48
- PLIN3 (perilipin 3): S91
- PLPBP (pyridoxal phosphate binding protein): Y69
- PNP (purine nucleoside phosphorylase): Y249
- PRRC2C (proline rich coiled-coil 2C): Y1971
- Q58FF6: S34
- Q5VTE0: S224
- Q6ZSR9: Y28
- Q9H3K6: S4
- RAB1B (RAB1B, member RAS oncogene family): Y5
- RAN (RAN, member RAS oncogene family): S150
- RBM22 (RNA binding motif protein 22): Y67
- RFC2 (replication factor C subunit 2): Y34
- RHOA (ras homolog family member A): Y34
- RPAP3 (RNA polymerase II associated protein 3): Y90
- RPL27 (ribosomal protein L27): S39; S86; Y49
- RPL27A (ribosomal protein L27a): S106; Y52
- RPL29 (ribosomal protein L29): S142
- RPL4 (ribosomal protein L4): S55
- RPL7 (ribosomal protein L7): Y139
- RPLP2 (ribosomal protein lateral stalk subunit P2): S6; Y3
- RPS14 (ribosomal protein S14): S69; S70
- RPS18 (ribosomal protein S18): S96
- RPS26 (ribosomal protein S26): S54; S57; Y62
- RPS29 (ribosomal protein S29): S9
- RPSA (ribosomal protein SA): S138; S75; S2; Y156
- SCAMP3 (secretory carrier membrane protein 3): Y35; Y41
- SDC1 (syndecan 1): Y299; Y309
- SEC16A (SEC16 homolog A, endoplasmic reticulum export factor): Y311
- SERBP1 (SERPINE1 mRNA binding protein 1): S205; Y207
- SF3B2 (splicing factor 3b subunit 2): Y371
- SFPQ (splicing factor proline and glutamine rich): S491
- SHMT2 (serine hydroxymethyltransferase 2): Y207
- SLC1A5 (solute carrier family 1 member 5): Y296
- SND1 (staphylococcal nuclease and tudor domain containing 1): Y908
- SPTBN1 (spectrin beta, non-erythrocytic 1): Y2039; Y493
- SPTLC2 (serine palmitoyltransferase long chain base subunit 2): Y557
- SRP14 (signal recognition particle 14): S84
- SRSF2 (serine and arginine rich splicing factor 2): S2
- STAT3 (signal transducer and activator of transcription 3): Y705
- SUB1 (SUB1 regulator of transcription): S10
- SUGT1 (SGT1 assembly cochaperone of MIS12 kinetochore complex): S247; Y47; Y245
- TBCA (tubulin folding cofactor A): Y94
- TKT (transketolase): S3; Y4
- TOMM34 (translocase of outer mitochondrial membrane 34): S45
- TRIP6 (thyroid hormone receptor interactor 6): Y123
- TTC1 (tetratricopeptide repeat domain 1): Y280
- TTC4 (tetratricopeptide repeat domain 4): Y129
- TXNRD1 (thioredoxin reductase 1): Y277
- USO1 (USO1 vesicle transport factor): Y655
- VCP (valosin containing protein): S7
- WARS1 (tryptophanyl-tRNA synthetase 1): Y316
- YRDC (yrdC N6-threonylcarbamoyltransferase domain containing): Y278
- YTHDF2 (YTH N6-methyladenosine RNA binding protein F2): Y560
- YWHAE (tyrosine 3-monooxygenase/tryptophan 5-monooxygenase activation protein epsilon): S213
- YWHAG (tyrosine 3-monooxygenase/tryptophan 5-monooxygenase activation protein gamma): S215

Kinase: NTRK3 (neurotrophic receptor tyrosine kinase 3)
